Organism: Homo sapiens
Source: Human Phenotype Ontology gene annotations

Genes with this phenotype in their diseases (7):
- COL7A1 (collagen type VII alpha 1 chain): Autosomal recessive generalized dystrophic epidermolysis bullosa, severe form (ORPHA:79408, occasional)
- CTHRC1 (collagen triple helix repeat containing 1): Barrett esophagus (OMIM:614266, very frequent)
- MSR1 (macrophage scavenger receptor 1): Barrett esophagus (OMIM:614266, very frequent)
- MMP1 (matrix metallopeptidase 1): Autosomal recessive generalized dystrophic epidermolysis bullosa, severe form (ORPHA:79408, occasional)
- PLA2G4A (phospholipase A2 group IVA): cytosolic phospholipase-A2 alpha deficiency associated bleeding disorder (OMIM:618372)
- STAT3 (signal transducer and activator of transcription 3): hyper-IgE recurrent infection syndrome 1, autosomal dominant (OMIM:147060, 6/23)
- ASCC1 (activating signal cointegrator 1 complex subunit 1): Barrett esophagus (OMIM:614266, very frequent)

Phenotype: Esophageal ulceration
Defect in the epithelium of the esophagus, essentially an open sore in the lining of the esophagus.
Identifier: HP:0004791
Synonyms: Esophagus ulcer; Oesophagus ulcer; Oesophagus ulceration
Parent terms: is a Abnormal esophagus morphology; is a Gastrointestinal ulcer
